# response to nickel cation (GO:0010045)

Organism: Mus musculus
Source: miEAA, GO Annotations indirect mature

microRNAs (3):
mmu-miR-216a-5p, mmu-miR-3071-5p, mmu-miR-5119
